# ovarian clear cell carcinoma

Organism: Rattus norvegicus
Source: Rat Genome Database disease ontology annotations
Evidence codes: ISO sequence orthology

An ovarian carcinoma that has material basis in cells with clear cytoplasm and glycogen secreting hob nail cells.

Genes annotated directly (1):
- Arid1a (AT-rich interaction domain 1A): treatment, ISO PMID:21900401

Identifier: DOID:0050934
Parent terms: is a ovarian carcinoma
